# tooth agenesis, selective, 10

Organism: Homo sapiens
Source: GenCC gene-disease validity submissions

Genes (1):
- TSPEAR (thrombospondin type laminin G domain and EAR repeats): strong (autosomal recessive, PanelApp Australia) PMID:27736875 PMID:30046887

Identifier: MONDO:0859339
